# Keratins (KRT)

Organism: Homo sapiens
Source: HGNC gene groups

Keratin is one of a family of structural fibrous proteins also known as scleroproteins. It is the key structural material making up scales, hair, nails, feathers, horns, claws, hooves, and the outer layer of skin in tetrapod vertebrates. Keratin also protects epithelial cells from damage or stress. Keratin is extremely insoluble in water and organic solvents. Keratin monomers assemble into bundles to form intermediate filaments, which are tough and form strong unmineralized epidermal appendages found in reptiles, birds, amphibians, and mammals.

Members (1):
- KRT222 (keratin 222)

Further genes annotated to more specific terms (63):
KRT1, KRT10, KRT12, KRT13, KRT14, KRT15, KRT16, KRT17, KRT18, KRT19, KRT2, KRT20, KRT223P, KRT224P, KRT23, KRT24, KRT25, KRT26, KRT27, KRT28, KRT3, KRT31, KRT32, KRT33A, KRT33B,
KRT34, KRT35, KRT36, KRT37, KRT38, KRT39, KRT4, KRT40, KRT41P, KRT42P, KRT43P, KRT5, KRT6A, KRT6B, KRT6C, KRT7, KRT71, KRT72, KRT73, KRT74, KRT75, KRT76, KRT77, KRT78, KRT79,
KRT8, KRT80, KRT81, KRT82, KRT83, KRT84, KRT85, KRT86, KRT87P, KRT88P, KRT89P, KRT9, KRT90P

Identifier: HGNC group 1109
Parent terms: subgroup of Intermediate filaments
Child terms with annotated genes: Keratins, type I (33); Keratins, type II (30)
